Organism: Mus musculus
Source: miEAA, GO Annotations indirect mature

microRNAs (1):
mmu-miR-34a-5p

microRNA set: positive regulation of histone H4-K20 methylation (GO:0070512)
